Organism: Homo sapiens
Source: miEAA, NPInter mature

microRNAs (4):
hsa-miR-185-3p hsa-miR-16-1-3p hsa-miR-129-5p hsa-miR-10b-3p

microRNA set: GLB1L3
